Gene list: negative regulation of mitotic nuclear division
Species: Homo sapiens
Database: Harmonizome dataset GO Biological Process Annotations 2023
Link: http://amigo.geneontology.org/amigo/term/GO_0045839
Set type: biological process
Association: gene-biological process associations from curated gene annotations
Measurement: association by literature curation

Genes (9):
- AURKAIP1 (aurora kinase A interacting protein 1)
- BMP4 (bone morphogenetic protein 4)
- BMP7 (bone morphogenetic protein 7)
- CHEK1 (checkpoint kinase 1)
- FBXO5 (F-box protein 5)
- NME6 (NME/NM23 nucleoside diphosphate kinase 6)
- TOM1L1 (target of myb1 like 1 membrane trafficking protein)
- TOM1L2 (target of myb1 like 2 membrane trafficking protein)
- USP44 (ubiquitin specific peptidase 44)
